protein-cysteine S-palmitoyltransferase activity
Homo sapiens, Harmonizome dataset GO Molecular Function Annotations 2025

Catalysis of the transfer of a palmitoyl group to a sulfur atom on the cysteine of a protein molecule. (Gene Ontology, GO_0019706)

Link: http://amigo.geneontology.org/amigo/term/GO:0019706
Set type: molecular function
Association: gene-molecular function associations from curated gene annotations
Measurement: association by literature curation

Genes (24):
ZDHHC18 ZDHHC14 ZDHHC5 YKT6 ZDHHC11 ZDHHC2 ZDHHC8 ZDHHC22 GLUL ZDHHC23 ZDHHC17 ZDHHC19 ZDHHC4 ZDHHC11B ZDHHC24 ZDHHC3 ZDHHC12 ZDHHC1 ZDHHC20 ZDHHC7 ZDHHC6 ZDHHC9 ZDHHC15 ZDHHC21
